RERE (arginine-glutamic acid dipeptide repeats) (part 2 of 2)
Homo sapiens, TFLink, small- and large-scale evidence

Targets, continued:
NANOS1, NANS, NAP1L1, NAP1L4, NAPEPLD, NARF, NAT10, NAT8, NAT9, NBAS, NBEAL2, NBPF11, NBPF12, NBR1, NCBP1, NCBP2, NCBP2AS2, NCBP3, NCKAP1, NCKAP5L, NCKIPSD, NCOA2, NCOA3, NCOA4, NCOA5,
NCOA7, NCOR2, NDC1, NDE1, NDEL1, NDFIP2, NDOR1, NDRG1, NDRG2, NDUFA12, NDUFA7, NDUFAB1, NDUFAF1, NDUFAF3, NDUFAF5, NDUFAF6, NDUFAF7, NDUFB2, NDUFB9, NDUFC1, NDUFC2, NDUFC2-KCTD14, NDUFS2, NDUFS3, NDUFS6,
NDUFS7, NECTIN2, NEDD1, NEDD4, NEDD4L, NEK11, NEK2, NEK7, NEK8, NEK9, NELFA, NELFCD, NEMP1, NET1, NEU1, NEU4, NEURL2, NEURL4, NFAT5, NFATC3, NFE2L2, NFKB2, NFKBIA, NFKBIZ, NFRKB,
NFS1, NFX1, NFYA, NFYC, NGEF, NHEJ1, NHLRC1, NHSL1, NIBAN1, NIBAN2, NID1, NIFK, NIP7, NIPBL, NKAIN1, NKAIN4, NKD1, NKIRAS1, NKIRAS2, NKPD1, NKTR, NLE1, NLN, NLRC4, NLRC5,
NME1, NME2, NME6, NMRAL1, NOC2L, NOCT, NODAL, NOL10, NOL11, NOL4L, NOL7, NOL9, NOLC1, NOM1, NOMO3, NOP10, NOP16, NOP53, NOS3, NOTUM, NOXA1, NPAS2, NPAT, NPC1L1, NPDC1,
NPHP3, NPIPB2, NPLOC4, NPM1, NPPB, NPTN, NQO1, NQO2, NR1H3, NR1I3, NR2C1, NR2F6, NRAS, NRBP1, NRDE2, NRF1, NRL, NRP1, NRSN2, NSA2, NSD3, NSG2, NSL1, NSMCE2, NSMF,
NSUN2, NSUN5, NSUN6, NT5C3A, NT5E, NTAQ1, NUB1, NUBP1, NUBPL, NUCLEOLIN, NUDC, NUDCD1, NUDCD3, NUDT1, NUDT18, NUDT7, NUDT8, NUDT9, NUF2, NUFIP1, NUP107, NUP133, NUP153, NUP214, NUP35,
NUP42, NUP43, NUP50, NUP54, NUP62, NUP93, NUP98, NUS1, NUTM1, NXF1, NXN, OAF, OARD1, OAZ1, OAZ2, OBSCN-AS1, OBSL1, ODC1, ODR4, OGA, OGDH, OGDHL, OGT, OLA1, OLFM1,
OLR1, OPA1, OPRM1, ORAI1, ORC3, ORC4, ORM1, ORM2, ORMDL3, OSBP2, OSBPL11, OSBPL6, OSBPL9, OSER1, OSGEP, OSGEPL1, OSGIN1, OSGIN2, OST4, OTUD6B, OTULIN, OXR1, P2RX6, P3H4, P4HA1,
PACSIN2, PAFAH1B2, PAFAH2, PAH, PAICS, PAIP2, PAK2, PALB2, PALM, PALM2AKAP2, PALS1, PAM, PAM16, PANK1, PANK2, PANX1, PAPSS1, PAQR4, PAQR8, PARL, PARN, PARP1, PARP12, PARP9, PATZ1,
PAWR, PAXBP1, PAXIP1, PBK, PBRM1, PBX2, PBX3, PC, PCBD2, PCBP2, PCCA, PCDH9, PCED1A, PCF11, PCGF2, PCGF5, PCK2, PCLAF, PCMT1, PCMTD2, PCNA, PCNX1, PCNX4, PCSK1, PCSK9,
PCTP, PDE11A, PDE4A, PDE4C, PDE6D, PDE7A, PDE8A, PDF, PDGFB, PDHB, PDHX, PDIA3, PDIA6, PDIK1L, PDK2, PDK4, PDLIM1, PDLIM5, PDLIM7, PDPR, PDRG1, PDS5A, PDSS1, PDSS2, PDXDC1,
PDXK, PEBP1, PECR, PEDS1, PEDS1-UBE2V1, PEG10, PELO, PEX10, PEX13, PEX3, PEX6, PFAS, PFDN1, PFKFB1, PFN2, PFN4, PGAM5, PGAP2, PGBD4, PGBD5, PGC, PGD, PGF, PGGT1B, PGM3,
PGP, PGRMC2, PGS1, PHETA1, PHF10, PHF12, PHF13, PHF19, PHF21A, PHF7, PHF8, PHIP, PHKB, PHLDA1, PHLDA3, PHLDB1, PHLPP2, PHOSPHO2, PHPT1, PHYH, PHYHIPL, PI4KA, PIAS1, PIAS4, PICALM,
PIERCE1, PIEZO1, PIF1, PIGG, PIGL, PIGO, PIGU, PIH1D1, PIK3CA, PIK3IP1, PIK3R1, PIK3R3, PIKFYVE, PIM1, PIM3, PINX1, PIP5K1A, PIPOX, PISD, PIWIL2, PJA2, PJVK, PKHD1L1, PKIG, PKLR,
PKM, PKMYT1, PKN2, PKP4, PLA2G6, PLAA, PLAAT5, PLAG1, PLD1, PLD6, PLEKHA3, PLEKHA8, PLEKHB1, PLEKHF2, PLEKHG2, PLEKHG4, PLEKHM3, PLEKHO2, PLIN2, PLK3, PLK4, PLOD1, PLOD2, PLOD3, PLPBP,
PLPP1, PLPP6, PLPPR1, PLRG1, PLS1, PLSCR4, PLXDC1, PLXNB1, PMEL, PMP22, PMPCB, PMS2, PNKP, PNLIPRP2, PNPLA8, PNPT1, PNRC2, POC1A, POFUT1, POGK, POGLUT1, POGZ, POLA1, POLD1, POLD3,
POLDIP2, POLDIP3, POLE, POLE3, POLR1A, POLR1G, POLR1H, POLR2A, POLR2C, POLR2D, POLR2I, POLR2J3, POLR2K, POLR2L, POLR2M, POLR3B, POLR3C, POLR3D, POLR3E, POLR3G, POMK, PON2, POR, POTEF, POU2AF1,
PPA2, PPAN, PPARD, PPARGC1A, PPAT, PPCDC, PPCS, PPFIA3, PPFIBP2, PPHLN1, PPIA, PPIB, PPIG, PPIL2, PPIL6, PPL, PPM1D, PPM1H, PPM1N, PPME1, PPP1CC, PPP1R10, PPP1R12A, PPP1R12C, PPP1R13B,
PPP1R13L, PPP1R15B, PPP1R16A, PPP1R21, PPP1R35, PPP1R3C, PPP1R3E, PPP1R8, PPP2CB, PPP2R2A, PPP2R5A, PPP2R5C, PPP3CA, PPP4R2, PPP4R3A, PPP4R3B, PPP5D1P, PPP6C, PPP6R1, PPP6R3, PPRC1, PPT1, PPT2, PRAG1, PRCC,
PRCD, PRCP, PRDM11, PRDX1, PRDX6, PRELID2, PRH1, PRICKLE4, PRIMPOL, PRKAA1, PRKAB1, PRKAG1, PRKCE, PRKCZ, PRKD3, PRKDC, PRKRA, PRLHR, PRLR, PRMT2IP, PRMT3, PRMT5, PRMT7, PROC, PROCR,
PRODH2, PROX1, PRPF18, PRPF19, PRPF3, PRPSAP1, PRPSAP2, PRR11, PRR4, PRR5, PRRC2C, PRRT1, PRRT1B, PRSS23, PRSS27, PRTG, PSAT1, PSCA, PSD4, PSEN1, PSEN2, PSMA1, PSMA2, PSMA5, PSMA6,
PSMA7, PSMC2, PSMC5, PSMC6, PSMD1, PSMD3, PSMD5, PSMD6, PSMD8, PSMD9, PSMF1, PSMG3, PSMG4, PSPH, PTAR1, PTCD1, PTCD3, PTCH1, PTDSS1, PTDSS2, PTGES2, PTGES3, PTK2B, PTMA, PTP4A2,
PTPMT1, PTPN11, PTPN14, PTPRH, PTPRN, PTPRS, PTPRZ1, PTRH2, PTRHD1, PTTG1IP, PUM1, PUM2, PURB, PUS1, PUS10, PWWP3A, PXMP2, PXT1, PYCR2, PYGL, PYROXD1, PYURF, QKI, QTGAL, R3HCC1,
R3HCC1L, R3HDM2, RAB10, RAB11A, RAB11FIP3, RAB14, RAB17, RAB1A, RAB20, RAB22A, RAB26, RAB2B, RAB31, RAB37, RAB3GAP2, RAB4A, RAB5B, RAB5IF, RAB8A, RABGGTA, RABGGTB, RABIF, RABL2A, RABL2B, RACK1,
RAD1, RAD50, RAD9A, RAD9B, RAF1, RAG1, RAI14, RALA, RALGDS, RANBP10, RANBP2, RANBP3, RANBP9, RANGAP1, RAP1GAP, RAP2A, RAP2B, RARA, RARS1, RARS2, RASIP1, RASSF4, RASSF5, RASSF7, RBBP4,
RBBP6, RBCK1, RBFOX2, RBM14, RBM15B, RBM17, RBM18, RBM23, RBM24, RBM25, RBM28, RBM33, RBM4B, RBM5, RBMS1, RBMXL1, RBP4, RBPJ, RBPMS, RBSN, RBX1, RC3H1, RCAN1, RCC1, RCC1L,
RCHY1, RCL1, RCN1, RCN2, RCOR3, REL, RELA, REPIN1, REPS1, RER1, RERE, RESF1, RESP18, RETREG2, RETSAT, REV1, REV3L, REX1BD, RFC1, RFESD, RFFL, RFK, RFLNA, RFX1, RFX3,
RFXANK, RGMB, RGN, RGS14, RGS2, RGS3, RGS5, RHBDF1, RHBDF2, RHEX, RHOA, RHOB, RHOBTB3, RHOC, RHOF, RHOT2, RIC8A, RIC8B, RICTOR, RILP, RING1, RIOX1, RIPK1, RIPK2, RMDN2,
RMI1, RMI2, RMND1, RMND5A, RMP64, RNASEH1, RNASEH2B, RNASEH2C, RNASET2, RND1, RNF10, RNF103, RNF111, RNF114, RNF115, RNF123, RNF130, RNF138, RNF141, RNF144B, RNF146, RNF149, RNF166, RNF185, RNF187,
RNF19A, RNF19B, RNF216, RNF220, RNF25, RNF34, RNF41, RNF43, RNF6, RNF7, RNGTT, RNH1, RNPS1, RO60, ROMO1, RORC, RPA1, RPF2, RPGRIP1L, RPH3A, RPH3AL, RPL10A, RPL11, RPL12, RPL13,
RPL13A, RPL15, RPL19, RPL21, RPL22L1, RPL23, RPL27, RPL27A, RPL29, RPL3, RPL31, RPL32, RPL34, RPL36, RPL36A, RPL36A-HNRNPH2, RPL36AL, RPL37, RPL37A, RPL38, RPL41, RPL6, RPL7A, RPL8, RPLP0,
RPN1, RPP21, RPP40, RPRD1B, RPS11, RPS14, RPS15A, RPS17, RPS26, RPS27A, RPS27L, RPS28, RPS29, RPS5, RPS6KA5, RPS6KB2, RPS7, RPS8, RPS9, RPUSD2, RRAGA, RRAGC, RRAS, RRBP1, RREB1,
RRN3, RRP1, RRP15, RRP1B, RRP36, RRP8, RSBN1, RSF1, RSL24D1, RSPH3, RTEL1, RTEL1-TNFRSF6B, RTF1, RTKN, RTL10, RTN4, RUFY1, RUMY2, RUSC2, RUSF1, RWDD1, RWDD2A, RWDD3, RXRB, RYK,
S100P, S100PBP, SAA4, SAAL1, SACK1D, SACK1G, SACM1L, SAFB2, SAMD15, SANBR, SAPCD2, SAR1B, SARAF, SARDH, SARM1, SART1, SAT2, SATB2, SAV1, SAXO1, SAXO4, SC5D, SCAF11, SCAF8, SCAI,
SCAMP1, SCAMP3, SCAMP5, SCAND1, SCAP, SCARB1, SCD, SCG2, SCG3, SCGN, SCLY, SCN1A, SCN4A, SCNN1A, SCNN1D, SCO1, SCO2, SCP2, SCRT1, SCUBE1, SCYL3, SDC2, SDCBP, SDE2, SDF2,
SDF4, SDHAF3, SDK1, SEC11A, SEC13, SEC14L1, SEC14L5, SEC22B, SEC22C, SEC23A, SEC24C, SEC31A, SEC62, SECISBP2L, SECTM1, SEH1L, SELENBP1, SELENOH, SELENOP, SEMA4B, SEMA4C, SEMA6A, SEPHS2, SEPSECS, SEPTIN1,
SEPTIN12, SEPTIN8, SEPTIN9, SERBP1, SERGEF, SERINC5, SERP1, SERPINA1, SERPINA10, SERPINA11, SERPINA7, SERPINB1, SERPINB6, SERPINB9, SERPINC1, SERPIND1, SERPINE1, SERPINF1, SERPINF2, SERTAD1, SERTAD2, SESN1, SESN2, SESTD1, SETD2,
SETD5, SETD6, SETD9, SEZ6, SEZ6L2, SF1, SF3A3, SF3B6, SFI1, SFR1, SFSWAP, SFT2D1, SFT2D2, SFT2D3, SFXN4, SFXN5, SGCE, SGF29, SGK1, SGO2, SGTA, SH2B1, SH2D2A, SH2D4A, SH2D5,
SH2D6, SH3BGRL2, SH3BP1, SH3BP2, SH3D19, SH3GL1, SH3GLB1, SH3TC1, SH3YL1, SHANK2, SHB, SHBG, SHC2, SHF, SHFL, SHH, SHISA5, SHLD2, SHLD3, SHPK, SHROOM1, SIGIRR, SIK2, SIKE1, SIRAL2,
SIRT1, SIRT5, SIRT6, SIRT7, SIVA1, SIX1, SKIL, SLAIN2, SLC12A1, SLC12A4, SLC13A3, SLC13A5, SLC16A3, SLC16A5, SLC17A2, SLC17A9, SLC18B1, SLC1A4, SLC1A5, SLC20A2, SLC22A10, SLC22A11, SLC22A23, SLC22A31, SLC22A4,
SLC22A9, SLC24A1, SLC25A10, SLC25A12, SLC25A13, SLC25A25, SLC25A26, SLC25A3, SLC25A33, SLC25A35, SLC25A36, SLC25A37, SLC25A4, SLC25A40, SLC25A45, SLC25A51, SLC25A6, SLC26A1, SLC26A6, SLC27A3, SLC29A3, SLC2A10, SLC2A4RG, SLC33A1, SLC35A1,
SLC35A3, SLC35A5, SLC35B1, SLC35B4, SLC35D1, SLC35D2, SLC35F5, SLC36A4, SLC37A2, SLC38A1, SLC38A11, SLC38A12, SLC38A2, SLC38A3, SLC38A6, SLC39A11, SLC39A13, SLC39A3, SLC39A6, SLC39A9, SLC43A1, SLC44A1, SLC44A4, SLC45A4, SLC47A1,
SLC49A4, SLC4A2, SLC4A7, SLC51B, SLC5A6, SLC60A2, SLC66A1, SLC66A3, SLC67A2, SLC6A12, SLC7A11, SLC7A5, SLC7A6, SLC7A6OS, SLC7A7, SLC9A1, SLC9A5, SLC9B2, SLCO2A1, SLCO2B1, SLCO4A1, SLF1, SLIRP, SLK, SLMAP,
SLTM, SLX4IP, SLX9, SMAD1, SMAD3, SMAD4, SMAD5, SMAD6, SMAD7, SMAP2, SMARCAL1, SMARCC1, SMARCC2, SMARCD2, SMARCE1, SMC3, SMCHD1, SMCR8, SMG6, SMG8, SMIM10L1, SMIM12, SMIM15, SMIM19, SMIM20,
SMIM26, SMIM29, SMIM30, SMIM7, SMLR1, SMOX, SMPD1, SMPD2, SMPDL3A, SMYD4, SMYD5, SNAP29, SNAP47, SNAPC4, SNAPC5, SND1, SNF8, SNORC, SNRNP27, SNRNP35, SNRPA, SNRPB, SNRPB2, SNRPD1, SNRPD2,
SNRPD3, SNRPE, SNRPG, SNTG1, SNU13, SNX1, SNX13, SNX14, SNX25, SNX29, SNX3, SNX30, SNX5, SNX7, SNX9, SOAT2, SOCS2, SOCS3, SOCS6, SOD2, SORBS2, SORBS3, SORL1, SORT1, SOS1,
SOWAHB, SOX18, SOX6, SOX7, SOX9, SP3, SP5, SP6, SPAG1, SPAG16, SPAG4, SPAST, SPATA1, SPATA20, SPATA2L, SPATS2, SPCS1, SPCS2, SPG7, SPHK1, SPIN3, SPMIP6, SPNS1, SPOCK2, SPON2,
SPOP, SPOUT1, SPR, SPRED2, SPRY1, SPRYD4, SPRYD7, SPSB3, SPTBN1, SQSTM1, SRARP, SRBD1, SRC, SRCAP, SRCIN1, SRD5A1, SREBF2, SRF, SRGAP1, SRGAP2C, SRI, SRP72, SRRD, SRRM2, SRRM3,
SRRT, SRSF10, SRSF11, SRSF2, SRSF5, SRXN1, SS18L1, SSB, SSBP1, SSBP3, SSC4D, SSNA1, SSR1, SSTR5, SSU72, SSUH2, ST13, ST3GAL1, ST3GAL2, ST3GAL6, ST6GAL1, STAG1, STAM2, STARD10, STARD13,
STARD3, STARD4, STARD7, STARD9, STAT1, STAT3, STAT5B, STAT6, STEAP1, STIP1, STK16, STK32C, STK36, STK40, STMN3, STMP1, STN1, STOM, STOML1, STOML2, STRBP, STRN, STT3B, STX10, STX16,
STX16-NPEPL1, STX18, STX3, STX6, STXBP1, SUB1, SUGCT, SUGP1, SUGP2, SUGT1, SULT1A1, SULT2A1, SUMF1, SUMF2, SUN2, SUN3, SUPT3H, SUPT4H1, SURF6, SUV39H2, SVBP, SVOP, SWI5, SYBU, SYN1,
SYN3, SYNCRIP, SYNDIG1L, SYNGR2, SYNJ2, SYP, TAB3, TACC1, TACC3, TACO1, TADA1, TADA3, TAF1, TAF13, TAF1B, TAF1C, TAF1D, TAF2, TAF3, TAF4, TAFA2, TAFA5, TANGO6, TANK, TARS3,
TAS1R1, TAS2R14, TASOR, TASOR2, TATDN1, TATDN3, TBC1D12, TBC1D13, TBC1D14, TBC1D16, TBC1D17, TBC1D19, TBC1D22A, TBC1D31, TBC1D4, TBC1D5, TBC1D8, TBCB, TBCCD1, TBCD, TBL1X, TBL1XR1, TBX3, TBX6, TCAF1,
TCEA1, TCEA2, TCERG1, TCF19, TCF25, TCF7, TCF7L2, TCFL5, TCHP, TCIM, TCIRG1, TCP1, TCP11L1, TCTA, TDRD7, TDRKH, TEAD1, TEAD3, TEAD4, TECPR2, TEDC1, TEFM, TEKT1, TENT2, TENT4A,
TENT4B, TENT5A, TEP1, TERF2, TESC, TESMIN, TET1, TEX10, TEX15, TEX264, TF, TFB1M, TFB2M, TFF1, TFR2, TFRC, TGFA, TGFBI, TGFBR2, TGFBR3, TGIF1, TGIF2, THADA, THAP5, THAP6,
THAP7, THAP9, THBS1, THEM4, THOC1, THOC5, THOC6, THOP1, THRAP3, THTPA, THUMPD1, TICAM2, TIGD1, TIGD2, TIMELESS, TIMM10B, TIMM13, TIMM21, TIMM22, TIMM29, TIMM44, TIMM50, TIMMDC1, TINAGL1, TIPIN,
TIRAP, TJP1, TJP3, TK1, TKFC, TLCD1, TLCD3B, TLE1, TLE3, TLE4, TLE6, TLNRD1, TM2D1, TM2D2, TM4SF1, TM4SF5, TM7SF3, TM9SF3, TM9SF4, TMA16, TMBIM1, TMBIM4, TMBIM6, TMC6, TMC7,
TMCC3, TMCO6, TMED10, TMED2, TMED5, TMED7, TMED8, TMEM101, TMEM123, TMEM126A, TMEM126B, TMEM127, TMEM129, TMEM131, TMEM132B, TMEM135, TMEM140, TMEM141, TMEM144, TMEM14C, TMEM150A, TMEM150B, TMEM167B, TMEM169, TMEM170A,
TMEM175, TMEM179, TMEM181, TMEM182, TMEM198, TMEM203, TMEM209, TMEM212, TMEM214, TMEM216, TMEM220, TMEM222, TMEM237, TMEM242, TMEM245, TMEM248, TMEM25, TMEM250, TMEM266, TMEM267, TMEM37, TMEM38A, TMEM39A, TMEM41A, TMEM41B,
TMEM45B, TMEM51, TMEM59L, TMEM72, TMEM82, TMEM86A, TMEM98, TMEM9B, TMPPE, TNFAIP3, TNFAIP8, TNFRSF10C, TNFRSF21, TNKS2, TNPO2, TNRC18, TNS1, TNS2, TNS4, TOB2, TOE1, TOM1, TOMM20, TOMM22, TOMM34,
TOMM40, TOMM70, TONSL, TOP1, TOP3A, TOP3B, TOR1A, TOR4A, TOX4, TP53BP2, TP53INP1, TP53TG5, TPCN1, TPD52, TPD52L2, TPGS1, TPH2, TPM1, TPM3, TPMT, TPP1, TPPP, TPR, TPRA1, TPRG1L,
TPRKB, TPT1, TRABD2B, TRADD, TRAF6, TRAK2, TRAM2, TRAPPC13, TRAPPC14, TRAPPC8, TRDMT1, TREX1, TRIAP1, TRIB1, TRIB3, TRIM14, TRIM23, TRIM29, TRIM33, TRIM35, TRIM39, TRIM44, TRIM47, TRIM50, TRIM52,
TRIM67, TRIM69, TRIM74, TRIP12, TRIP13, TRIP4, TRMT10C, TRMT44, TRMT5, TRMT6, TRMU, TRNAU1AP, TRNP1, TRNT1, TRPC4AP, TRUB1, TRUB2, TSACC, TSEN15, TSEN34, TSEN54, TSFM, TSGA10, TSKU, TSLIG1,
TSLIG3C, TSN, TSNAXIP1, TSPAN10, TSPAN17, TSPAN4, TSR3, TSTD2, TTC14, TTC17, TTC19, TTC23L, TTC27, TTC3, TTC33, TTC38, TTC39C, TTC4, TTC7A, TTC9C, TTI2, TTLL13, TTLL4, TTR, TTYH1,
TUBA1B, TUBB, TUBB2A, TUBB3, TUBE1, TUBG2, TUBGCP3, TUFM, TUT1, TUT4, TVP23B, TVP23C, TXNDC11, TXNDC12, TXNDC15, TXNDC9, TXNIP, TXNRD1, TXNRD2, TYK2, TYMP, TYMS, TYSND1, TYW3, TZMP1,
U2AF2, U2SURP, UAP1, UBA2, UBA5, UBA52, UBAC2, UBALD1, UBAP2, UBAP2L, UBB, UBC, UBE2B, UBE2D2, UBE2D3, UBE2F, UBE2F-SCLY, UBE2K, UBE2Q1, UBE2R2, UBE2V1, UBE2V2, UBE2Z, UBE3C, UBIAD1,
UBL5, UBP1, UBQLN1, UBQLN4, UBR3, UBR4, UBXN2A, UBXN2B, UBXN6, UBXN7, UCHL3, UCHL5, UEVLD, UFSP2, UGGT1, UGP2, UGT2A3, UGT2B10, UGT2B11, UGT2B4, UGT2B7, UMPS, UNC80, UNC93B1, UNKL,
UPF3A, UPK3BL1, UQCC1, UQCC5, UQCRH, URI1, UROS, USB1, USE1, USP1, USP10, USP13, USP14, USP15, USP2, USP22, USP30, USP32, USP34, USP36, USP38, USP39, USP4, USP40, USP42,
USP43, USP48, USP54, USP7, USP9X, USPL1, UTP14A, UTP3, UTRN, UTS2B, VAC14, VAMP1, VAMP3, VAMP8, VARS1, VARS2, VASN, VAX2, VDAC3, VEGFA, VEGFB, VEZT, VGF, VGLL4, VILL,
VIRMA, VKORC1, VMA12, VMP1, VNN3P, VPS13B, VPS13C, VPS16, VPS18, VPS26C, VPS28, VPS29, VPS33A, VPS36, VPS37D, VPS4B, VPS51, VPS54, VPS72, VRK2, VRK3, VRTN, VSIG10, VSNL1, VWC2L,
VWCE, WAC, WARS1, WASF2, WASHC2A, WASHC2C, WASHC5, WBP1, WBP4, WDFY1, WDHD1, WDPCP, WDR18, WDR20, WDR24, WDR25, WDR31, WDR36, WDR37, WDR45B, WDR53, WDR59, WDR70, WDR73, WDR74,
WDR77, WDR81, WDR82, WDR90, WEE1, WFIKKN1, WIPI2, WIZ, WNK4, WRNIP1, WSB1, WSB2, WTAP, WWC1, WWC2, WWOX, WWP2, WWTR1, XKR9, XPNPEP3, XPO6, XRCC4, XRN1, XRRA1, XTBD1,
XXYLT1, XYLB, YAF2, YAP1, YARS1, YBEY, YEATS4, YIF1A, YIPF1, YIPF2, YIPF6, YME1L1, YPEL2, YPEL3, YPEL5, YTHDC1, YTHDF1, YTHDF2, YTHDF3, YWHAG, ZBED5, ZBED6, ZBED8, ZBED8L, ZBTB1,
ZBTB10, ZBTB11, ZBTB24, ZBTB25, ZBTB35, ZBTB38, ZBTB4, ZBTB40, ZBTB42, ZBTB43, ZBTB44, ZBTB49, ZBTB9, ZC3H10, ZC3H11A, ZC3H12A, ZC3H13, ZC3H15, ZC3H18, ZC3H3, ZCCHC2, ZCCHC4, ZCCHC7, ZCWPW2, ZDHHC14,
ZDHHC16, ZDHHC17, ZDHHC18, ZDHHC3, ZDHHC4, ZER1, ZFAND2A, ZFAND2B, ZFAND3, ZFAND5, ZFHX2, ZFHX3, ZFP1, ZFP30, ZFP36, ZFP37, ZFP64, ZFP91, ZFPL1, ZFPM1, ZFYVE27, ZGPAT, ZGRF1, ZHX1, ZHX1-C8orf76,
ZHX2, ZKSCAN3, ZKSCAN8, ZMAT3, ZMIZ2, ZMPSTE24, ZMYM1, ZMYND11, ZMYND12, ZMYND8, ZNF10, ZNF101, ZNF117, ZNF121, ZNF133, ZNF146, ZNF148, ZNF165, ZNF174, ZNF180, ZNF184, ZNF19, ZNF200, ZNF217, ZNF219,
ZNF23, ZNF232, ZNF248, ZNF250, ZNF253, ZNF263, ZNF268, ZNF276, ZNF277, ZNF280C, ZNF282, ZNF286A, ZNF292, ZNF296, ZNF3, ZNF319, ZNF326, ZNF337, ZNF34, ZNF394, ZNF398, ZNF417, ZNF425, ZNF443, ZNF444,
ZNF45, ZNF451, ZNF473, ZNF48, ZNF487, ZNF490, ZNF491, ZNF501, ZNF503, ZNF514, ZNF517, ZNF524, ZNF526, ZNF554, ZNF564, ZNF565, ZNF572, ZNF593, ZNF600, ZNF605, ZNF606, ZNF608, ZNF609, ZNF639, ZNF644,
ZNF646, ZNF652, ZNF664, ZNF668, ZNF670, ZNF670-ZNF695, ZNF672, ZNF69, ZNF692, ZNF696, ZNF700, ZNF706, ZNF707, ZNF710, ZNF721, ZNF740, ZNF766, ZNF770, ZNF775, ZNF782, ZNF783, ZNF786, ZNF791, ZNF792, ZNF799,
ZNF813, ZNF827, ZNF830, ZNF839, ZNF843, ZNF846, ZNF862, ZNF891, ZNF91, ZNFX1, ZNG1F, ZNHIT1, ZNHIT3, ZNRD2, ZNRF1, ZNRF2, ZNRF3, ZRANB2, ZSCAN12, ZSCAN31, ZSCAN32, ZSWIM3, ZSWIM7, ZZZ3
